GO term: peptidoglycan catabolic process
Species: Caenorhabditis elegans
Database: Gene Ontology annotations
Description: The chemical reactions and pathways resulting in the breakdown of peptidoglycans, any of a class of glycoconjugates found in bacterial cell walls and consisting of long glycan strands of alternating residues of beta-(1,4) linked N-acetylglucosamine and N-acetylmuramic acid, cross-linked by short peptides.
Identifier: GO:0009253
Synonyms: murein catabolic process; murein catabolism; peptidoglycan breakdown; peptidoglycan catabolism; peptidoglycan degradation
Parent terms: is a peptidoglycan metabolic process; is a glycosaminoglycan catabolic process
Aspect: biological process
Evidence codes: IEA electronic annotation; ISS sequence or structural similarity

Genes annotated directly (1):
- lys-2 (Lysozyme-like protein 2): involved in, IEA; ISS PMID:18423043

Genes annotated directly: involved in, IEA (8):
lys-5, lys-6, lys-1, lys-4, lys-10, lys-7, lys-3, lys-8
